Organism: Drosophila melanogaster
Source: Gene Ontology annotations
Aspect: biological process
Evidence codes: IMP mutant phenotype

Genes annotated directly (3):
- aub (aubergine): involved in, IMP PMID:12154120
- Dcr-2 (Dicer-2): involved in, IMP PMID:15066283; IMP PMID:18454937
- spn-E (spindle E): involved in, IMP PMID:12154120

GO term: global gene silencing by mRNA cleavage
A posttranscriptional gene silencing pathway that involves the cleavage of mRNAs in a non-gene-specific manner.
Identifier: GO:0098795
Parent terms: is a post-transcriptional gene silencing
